Organism: Homo sapiens
Source: BloodGen3 blood transcription modules
Method: co-expression across 16 blood transcriptome conditions

Genes (16):
- MCM3AP-AS1 (MCM3AP antisense RNA 1)
- CLEC4C (C-type lectin domain family 4 member C)
- RHOBTB3 (Rho related BTB domain containing 3)
- MGAT3 (beta-1,4-mannosyl-glycoprotein 4-beta-N-acetylglucosaminyltransferase)
- LRRK1 (leucine rich repeat kinase 1)
- ASRGL1 (asparaginase and isoaspartyl peptidase 1)
- SASH1 (SAM and SH3 domain containing 1)
- FMO5 (flavin containing dimethylaniline monoxygenase 5)
- PI4K2A (phosphatidylinositol 4-kinase type 2 alpha)
- SPIN3 (spindlin family member 3)
- NPHP4 (nephrocystin 4)
- HS.325015
- HS.563165
- HS.574465
- SEPSECS (Sep (O-phosphoserine) tRNA:Sec (selenocysteine) tRNA synthase)
- LOC652755

Module: M16.108
Module aggregate: A13
